Organism: Canis lupus familiaris
Source: Gene Ontology annotations
Aspect: molecular function
Further genes annotated only to more specific terms: 2085
Evidence codes: IEA electronic annotation

Genes annotated directly: enables, IEA (14):
- PDP1 (pyruvate dehydrogenase phosphatase catalytic subunit 1)
- LOC119879923 (pancreatic alpha-amylase)
- PPM1F (protein phosphatase, Mg2+/Mn2+ dependent 1F)
- PPM1D (protein phosphatase, Mg2+/Mn2+ dependent 1D)
- GBE1 (1,4-alpha-glucan branching enzyme 1)
- LOC119881527 (pancreatic alpha-amylase-like)
- PPM1G (protein phosphatase, Mg2+/Mn2+ dependent 1G)
- PDP2 (pyruvate dehydrogenase phosphatase catalytic subunit 2)
- PPM1E (protein phosphatase, Mg2+/Mn2+ dependent 1E)
- PPM1B (protein phosphatase, Mg2+/Mn2+ dependent 1B)
- PPM1A (protein phosphatase, Mg2+/Mn2+ dependent 1A)
- PPM1K (protein phosphatase, Mg2+/Mn2+ dependent 1K)
- ILKAP (ILK associated serine/threonine phosphatase)
- PPM1L (protein phosphatase, Mg2+/Mn2+ dependent 1L)

GO term: cation binding
Binding to a cation, a charged atom or group of atoms with a net positive charge.
Identifier: GO:0043169
Parent terms: is a ion binding
Child terms with annotated genes: AMP binding (12); glycine binding (9); spermidine binding (2); putrescine binding (1); thiamine binding (1); thiamine pyrophosphate binding (7); phosphatidylcholine binding (24); choline binding (1); arginine binding (4); dopamine binding (6); acetylcholine binding (4); metal ion binding (2003); serotonin binding (10); epinephrine binding (6); norepinephrine binding (4); L-leucine binding (4); serine binding (2); L-tyrosine binding (1); S-adenosyl-L-methionine binding (14)
